# TG(16:0/22:2(13Z,16Z)/22:1(13Z))

Organism: Homo sapiens
Source: Harmonizome dataset HMDB Metabolites of Enzymes
Set type: metabolite
Association: protein-metabolite associations by manual literature curation
Measurement: association by literature curation

Genes (34):
APOA1, APOA4, APOA5, APOB, APOC3, APOE, CD36, CEL, CES1, CETP, CPT1A, CPT1B, CPT2, DGAT1, DGAT2, LIPA, LIPC, LIPE, LIPF, LIPG, LPL, MGLL, MOGAT1, MOGAT2, MOGAT3,
MTTP, P4HB, PLB1, PNLIP, PNLIPRP1, PNLIPRP2, PNPLA3, PNPLA4, SLC27A1

Link: http://www.hmdb.ca/metabolites/HMDB44400
